SLC5A4 (Homo sapiens): relations recorded in curated interaction databases

SLC5A4 interacts with ABCB8 (BioGRID) [PMID 33961781]; CERS6 (BioGRID) [PMID 33961781]; EDA (BioGRID) [PMID 33961781]; ERMP1 (BioGRID) [PMID 33961781]; FADS1 (BioGRID) [PMID 33961781]; FITM2 (BioGRID) [PMID 33961781]; GHITM (BioGRID) [PMID 33961781]; GOLGA5 (BioGRID) [PMID 33961781]; GOLM1 (IntAct/BioGRID) [PMID 32296183]; GPR89A (BioGRID) [PMID 33961781]; GPR89B (BioGRID) [PMID 33961781]; ICAM4 (BioGRID) [PMID 33961781]; KASH5 (IntAct/BioGRID) [PMID 32296183]; MS4A3 (IntAct/BioGRID) [PMID 32296183]; NPLOC4 (BioGRID) [PMID 33961781]; OMA1 (BioGRID) [PMID 33961781]; OPRPN (BioGRID) [PMID 33961781]; PIGM (BioGRID) [PMID 33961781]; PRXL2A (BioGRID) [PMID 33961781]; PXMP2 (BioGRID) [PMID 33961781]; SLC15A4 (BioGRID) [PMID 33961781]; SLC16A13 (BioGRID) [PMID 33961781]; SLC35F6 (BioGRID) [PMID 33961781]; TLCD4 (BioGRID) [PMID 33961781]; TMEM186 (BioGRID) [PMID 33961781].
SLC5A4 interacts with TMEM237 (IntAct/BioGRID) [PMID 32296183]; TMEM39B (BioGRID) [PMID 33961781]; TSPAN15 (BioGRID) [PMID 33961781]; UQCC1 (BioGRID) [PMID 33961781]; YIPF3 (BioGRID) [PMID 33961781].